OSBPL2 (Homo sapiens): relations recorded in curated interaction databases

OSBPL2 interacts with APBB2 (IntAct/BioGRID) [PMID 26186194, 28514442, 33961781]; ARL2 (BioGRID) [PMID 35844135]; ARL4D (BioGRID) [PMID 35844135]; ATP2A1 (BioGRID) [PMID 34079125]; BAG6 (IntAct/BioGRID) [PMID 26496610]; BIRC6 (IntAct/BioGRID) [PMID 28514442, 33961781]; CKAP4 (BioGRID) [PMID 34079125]; ELAVL1 (BioGRID) [PMID 19322201]; EPHA8 (IntAct/BioGRID) [PMID 35384245]; HNRNPD (IntAct/BioGRID) [PMID 26496610]; HSD17B11 (BioGRID) [PMID 34079125]; HSD3B7 (BioGRID) [PMID 34079125]; LNPK (BioGRID) [PMID 34079125]; OTULINL (BioGRID) [PMID 31056421]; PRKN (BioGRID) [PMID 35256949]; RNF14 (BioGRID) [PMID 33961781]; SEC61B (BioGRID) [PMID 32788342, 34079125]; SEC62 (BioGRID) [PMID 34079125]; SGTB (IntAct/BioGRID) [PMID 26496610]; SNAP25 (BioGRID) [PMID 32734583]; SNRPF (IntAct/BioGRID) [PMID 32296183]; TMT1A (BioGRID) [PMID 34079125]; TRIM23 (BioGRID) [PMID 35844135]; TRIM67 (BioGRID) [PMID 36215168]; VAPA (IntAct/BioGRID) [PMID 25681634, 28514442, 33961781].
OSBPL2 interacts with VAPB (IntAct/BioGRID) [PMID 24885147, 25416956, 26186194, 28514442, 31515488, 33961781]; ZFPL1 (IntAct/BioGRID) [PMID 28514442, 33961781].